# PIK3R4 (phosphoinositide-3-kinase regulatory subunit 4)

Organism: Homo sapiens
Source: KEA3, Cheng.PPI library
Content: binding partners compiled by Cheng and colleagues

Interacting proteins (9):
- ATG14 (autophagy related 14)
- BECN1 (beclin 1)
- KRIT1 (KRIT1 ankyrin repeat containing)
- MAP1LC3C (microtubule associated protein 1 light chain 3 gamma)
- MAPRE1 (microtubule associated protein RP/EB family member 1)
- PIK3C3 (phosphatidylinositol 3-kinase catalytic subunit type 3)
- UVRAG (UV radiation resistance associated)
- YWHAB (tyrosine 3-monooxygenase/tryptophan 5-monooxygenase activation protein beta)
- YWHAG (tyrosine 3-monooxygenase/tryptophan 5-monooxygenase activation protein gamma)
